# HOXC4 (homeobox C4)

Organism: Homo sapiens
Source: ChEA3 tissue library, hematopoietic
Content: genes co-expressed with the factor in samples of this tissue

Co-expressed genes (300):
HOXC5, RGS5, ELAVL4, PHOX2A, PHYHIPL, HAND2, NRCAM, DDC, MARCHF11, MYCN, STMN2, FAM163B, TBX3, MAB21L1, FAM167A, TLX2, SHC3, CLVS2, HRH3, CH17-140K24.5, HMX1, TAGLN3, PRPH, HOXC8, SLC18A3,
TRIM67, CNTFR, SCG2, MAB21L2, UNC5B, SYNPO2, TH, MAP2, CPLX2, VIP, GPR50, NEFL, SNAP91, TFAP2B, L1CAM, TBX2, INA, GAP43, ODAM, ADAMTS19, FAIM2, PHF21B, PTN, CHGA, NEFM,
NMNAT2, PRSS12, DPYSL4, GNAO1, PCDHB6, ADAMTS9, PCDHA8, CDK5R2, NSG2, PCDHB4, CHST8, LGR5, KIF5C, MEX3A, RET, CHRM2, PLPPR5, RP11-415I12.2, ST8SIA2, TPBGL, SYN2, TUB, FABP6, SFRP1, AC009336.19,
CELF3, CCND1, NKAIN1, HOXD4, HOXD9, MTUS1, PHOX2B, DOK4, IGSF9B, RIMS4, SCRT2, INSM2, KIF21A, DQX1, SRRM3, GRIA2, CNTN2, SLITRK6, VGF, UCHL1, TCEAL7, CEND1, RTL5, DKK1, PFN2,
KIF26B, PCDHA12, HOXD8, RBFOX2, NACAD, SNAP25, VAX2, MAP1B, AC009014.3, SCGN, RIMBP2, SLC6A15, INSRR, ANK2, ASCL1, PDZD4, GREM1, UNC5C, CACNG7, TWIST1, GAL3ST3, XKR7, PLPPR4, C14orf132, MLLT11,
SCRT1, TMEM198, KLHL13, HCN2, PCDHA11, TBX20, POPDC3, OLFM2, CBLN1, RP11-656G20.1, SCARF2, FEV, DPT, B4GALNT1, CHRNB2, IGFBPL1, CRABP2, RASL11B, IGFBP5, ADAM23, GRIN1, EDNRA, LRRTM1, SYT4, KCNC1,
ABCD2, JPH4, GPRIN1, PCDHA2, HOXD3, EML5, FAM222A, SCG5, KCNJ8, LRRC4B, TUBB2B, ATP1A3, TMEM151B, IL13RA2, TEAD1, DGKI, RAI2, CDH24, NES, NCS1, PCDHGC3, TRIO, RGS4, PDIA2, CRMP1,
CAMSAP2, ARHGEF25, ANTXR1, OR5AO1P, MARK1, RP11-834C11.12, MACROH2A2, SPATS1, RP11-359E7.3, PCDHAC2, HR, COL22A1, ALCAM, KIAA0408, CCDC89, PRSS3, ACTL6B, MYO1B, DDR2, RNF112, GATA3, FERMT2, ISL1, CPE, TCAF1,
PCDHGC4, SEZ6L2, XPR1, MXRA7, CACNG4, PCDHB10, KCTD16, UNC5A, DAB2IP, CSRNP3, GULP1, NCAM1, CNTN1, DCHS1, TUBB3, TRIL, CEP44, PCDHA14, ZNF536, PTPRN, ATP2B3, C1QL4, TAFA5, HSPA12A, ELAVL3,
MSANTD3-TMEFF1, SNX7, KCNQ2, DCX, RP3-403A15.5, B4GALNT4, BCHE, KRTAP5-2, SLC7A2, KIF3C, DBN1, FDCSP, BDKRB2, KCTD12, KIF26A, CHRNA3, PCDHA1, PRRX2, NYAP1, NPY2R, ENAH, SMAD9, PTMS, TRAM1L1, CCDC3,
PLCG1, GAL, ELOVL4, CAMKV, EPB41L1, HOXC9, EMILIN1, GNG4, MTCL3, ABCA3, RP11-746P2.3, ENPP2, ADGRL1, WNT6, SYT1, NUAK1, VANGL2, TBX22, RAB3A, DIP2C, HOXC6, SGCB, RTN1, HEY1, RP11-178C3.8,
CADM1, TM4SF4, YWHAQ, THY1, ADAM22, SAMD11, GALNT13, BGN, STOX2, TIMP2, ZNF423, HPCAL4, PRIMA1, FAM131C, ENO1P2, SCG3, FAM163A, LRRC17, PDGFRB, CTXN2, SDC2, GDAP1L1, LAMB1, NRG2, MAP6
